Gene set: terminal hypothalamus (rostral hypothalamus)
Species: Mus musculus
Database: Enrichr library Allen Brain Atlas
Set type: genes expressed above or below the brain average in a brain structure
Resource: http://www.brain-map.org/

Up-regulated or higher (301):
Zbp1, Aadac, Hes7, Eno4, Rabl2, Myl12b, Myoz1, Psmg2, Mogat2, Slc6a6, Rnf139, Gna15, Masp2, Armcx3, Rnh1, Itih3, Brd3, Mgat1, Lmbr1l, Tnfrsf11b, Dnase2a, Chpt1, Fbxo8, D2hgdh, Sdc4,
Nr5a1, Degs2, Cldn22, Nipsnap3a, Sft2d2, Arl6, Derl2, Sardh, Fars2, Ltf, Tbrg4, Spint1, Il17b, Nkain4, Retn, Kif18a, Acoxl, Smtn, Abcc9, G6pc1, Popdc1, Sectm1b, Thsd1, Plek2, Tmprss11d,
Plcd1, Crabp1, C14ORF119, Bcl2l10, Dapk2, Stat5b, Esr1, Duoxa1, Smc5, Tapbpl, Crabp2, Shq1, Krt8, Scara5, Adcyap1, Slamf1, Ccnb1, Aimp2, Lad1, Htr3b, Alkbh3, Ifrd2, Cartpt, Akr1b10, Me2,
Gpr101, Slc17a2, Ssbp4, Eaf2, Rab27a, Sgpp1, Cdk20, Mtmr10, Adi1, Hook3, Alppl2, Mrgprx2, Fastkd5, Oxt, Tmem176a, C6ORF211, Lrrc40, G3bp1, Zfp346, Cul7, Tex28, Pafah2, Art4, Sell, Rbmx2,
Odad4, Atoh1, Slc4a1, Tmem38b, Zscan10, Fzd5, Ufsp1, Plxnc1, Aldh1l2, Ccn4, Ghrhr, Ralgps2, Peli2, Smc1b, Spink5, Fbxl12, C2ORF68, Peg10, C8ORF37, Accs, Plscr1, Slc22a13, Kprp, Gpc4, Crip1,
Rnf138, Plac8l1, Ung, Ern1, Map3k15, Oxnad1, Washc4, Hyal1, Rbbp6, Trim28, Pcdhb2, Rbm6, Isl1, Galm, Mpg, Cct6b, Zfp128, Cfd, Sptlc3, Prr5, Otp, Frg1, Ggt1, Gal, Rsu1,
C2, Zg16, Lamb2, Odad1, Nupr1, Asb4, Kiss1r, Muc13, TAS2R40, Pomc, Birc5, Hemgn, Magel2, Lrrc42, Insl5, Sdc2, Riok1, Haus4, Atg10, Sytl4, Fam53a, Gabrq, Slc5a11, Lox, Pcdhb14,
Entpd1, Mcm4, Pgr, Shroom1, Fcgr2b, Nlrp5, Pacrgl, Ripk3, Mlc1, Pts, Spint2, Nudcd2, Cav1, Cln3, Avp, Baz2b, Mageb16, Cst11, Islr, Uhrf1, Cpa1, Egf, Trp53rkb, Acp2, Grap2,
Prkd3, Matn1, Pdilt, Smpd2, Lgals2, Adamts1, Gpx3, Slc25a32, Hdc, Coq8b, Serping1, Dio2, Emp3, Il13ra1, Kcne4, Camsap1, Slc15a2, Pard6g, Ngb, Ap4m1, Kiss1, UGT2B28, Bsx, Poldip3, Calr3,
Clcc1, Chtf18, Tmem176b, Foxb1, Cideb, Dcxr, Parp9, Miox, Cd86, Slc67a1, Cbx5, Gca, Camp, Cnn2, Arr3, Gsta3, Esyt3, Plac1, Cwc15, Cyp26a1, F3, C11ORF85, Mpo, APOBEC3B, Ifitm3,
Myom3, Agrp, Ifit1bl2, Dpm3, Dcbld1, Vma22, Prpsap1, Calcr, Nlrx1, Col5a2, Tmem209, Cxcl13, Txnrd2, Pkd1l1, Efhd1, Zfp263, Cd320, Slc5a2, Mpzl2, Mael, C19ORF47, Glod5, Abcg2, Pmch, Cdhr2,
Gpc3, Bcl2l14, Tmem219, Vil1, Gpr35, Ints9, Pold2, Il4, Pdik1l, Slc33a2, NAT6, Fezf1, Ube2t, Baiap2l1, Taf9b, Arhgap36, Ears2, Dlx1, Arg1, Hoxd10, C2ORF49, Fmo1, Rpp21, Tmem190, Csta1,
Chrm5

Down-regulated or lower (300):
Slc45a1 Ncapd3 Mob4 C11ORF87 Trim35 Atp2b2 C1ORF216 Nipa1 Rnf157 Cadm3 Abcg1 Fbxo44 Tmem98 Asap2 Ppib Sdhd Eno3 Dlst Gnal Rabep1 Wdr7 Ncbp1 Wars1 Slc6a8 Atp5mg
Evi5 Rnf34 Tradd Nkiras1 Nacc2 Ebag9 Abcf2 Tmem25 Sack1d Mrpl49 Naxe Myo18a Pih1d1 Nudt19 Mrpl3 Inpp5j Zbtb7a Cacng7 Ttc39b Ddx1 Kdm3b Mark1 Spsb3 Ehd3 Kcna1
Insig2 Higd2a Polr2j Pcm1 Ipo7 Dld Fhip2b Pomp Map1lc3b Bag5 Tank Fam131b Apoo Dffb Coxfa4 Tlk1 Megf9 Acat2 Elavl3 Hcfc1r1 Phldb1 Sgk1 Hexim1 Hsd17b7 Wdtc1
Ppp2r2d Polr1e Asxl1 Ccdc91 Rhoa Mgat5b Cntnap1 Napg Pdhb Hspd1 Got2 Pdhx Rab4a Depdc5 Cog6 Pdzd2 Atg4c Surf1 Ranbp1 Arhgef11 Necab3 Fbxo34 Opa1 Lpcat4 Kctd3
Slc24a2 Sgcb Sort1 Acbd5 Hectd1 Cox6a1 Wdr75 Cpeb1 Asb13 Trim37 Trnp1 Slc22a23 Ppp5c Adarb1 Reep1 Bckdhb Ahcyl1 Ift88 Nrip3 Dipk1b Amph Oxr1 Rnf103 Glrx Dhx36
Psmc1 UQCRHL Smchd1 Eml1 Rims1 Sgf29 Tulp1 Klhl4 Scn8a Cdk16 Fbxo7 Prdx2 Ctr9 Cisd1 ZNF398 Strn Psmd13 Mrs2 Vps25 Gls2 Zfp329 KIAA1217 Ttc19 Prrt3 Dock9
Parp1 Rhot1 Agtpbp1 Tpr Arhgef3 Dnaja2 Akr1e1 Xab2 Preb Lrrc59 Dnajc12 LOC101928220 Tufm Psme4 Gucy1a2 Ccdc85b Purb Mob2 Yipf1 Acot13 Srm Bsn Ola1 C3ORF17 Rab11fip5
Dynlt3 Ndufa9 Ruvbl1 C14ORF2 Rpgrip1 Atp5f1a Prdm2 Galnt9 Atg9a Apbb2 Mrpl34 Cplx1 Zfp91 Ugcg Dync1li2 Mfap3l Stam Atp5f1c Mrps18a Dstyk Mllt6 Mapk8 Atp5mc3 Eif1ax Atxn7l3
Pgp Gpcpd1 Nup188 Prdx5 Ndufb2 Kif3c Purg C1ORF27 Impa1 Gspt1 Pebp1 Mgat3 Heg1 Sf3b4 Pcdha7 Snx32 Mgst3 Cul3 Ppp1cb Ppp2r3c Tshz1 Trappc8 Trim23 C15ORF59 Strbp
Ccni Rassf5 Cadm4 Krt12 Ube2n Rimkla Ckap5 Vcpip1 Cadps Sgtb Polg Pex5l Prkdc Ttll7 Lypla1 Igf1r C11ORF95 Timm17a Cltc Krt222 Phactr3 Cds1 Ccdc92 Zfp212 Stx8
C18ORF32 Specc1 Dnajb14 Ube4b Adap1 Ppp2r2a Kmt5a Virma Pdcd6ip Psmc3 CDK11A Ythdf1 Nsmce2 Fn3k Ndufa10 Cox5a B4galt5 Lrpprc Iffo1 Cpeb3 Ndufv1 Lin52 Fgf12 Cbx6 Acox3
Srgap2 Cerk Psmc6 Timm44 Tpi1 Pttg1 Plekhm2 Pitrm1 Snx17 BOD1L1 Ccdc88a Rnf220 Taf1b Adgrl1 Atg3 Ttc33 Psip1 Letm1 Rapgef1 Cdc5l Sult4a1 Smad1 Mphosph8 Ckm St3gal5
